Organism: Homo sapiens
Source: ChEA3 tissue library, other lower GI
Content: genes co-expressed with the factor in samples of this tissue

Co-expressed genes (300):
AC078899.1, RP11-168J18.6, RP11-51L5.2, RP11-374M1.10, WHAMM, RP11-529H22.1, RP11-616K22.1, ODCP, MUC21, RP11-153I24.5, RFX4, RP11-290L7.3, TBXA2R, TTC9B, HSP90AB4P, AF013593.1, AC111200.2, RP11-104H15.12, RCC2P3, ALG1L5P, RP1-191J18.65, CTAG1B, RP11-1H8.4, BTBD10P1, KRT82,
NLRP4, ABCB10P3, CTAG1A, RP11-536P16.5, FEN1P1, PCMTD1P1, VN2R19P, AC116050.1, YBX1P7, SLC36A2, PRKAG3, RP11-354K4.1, OR6K1P, AC108479.2, KRTAP5-10, RP11-193H5.2, SPATA31C1, AC004938.5, CTD-2550O8.5, FAM221B, MARK2P9, DPPA4, SPMIP2, TSLIG3C, CICP27,
GUSBP3, AC024592.12, GPN2, ASB11, C1orf167, CNBD2, RPSAP45, TMEM266, GABRR1, ZNF101, GPS2P1, PCNPP1, RPS15AP5, PSMD4P1, HTR3C, TANGO2, S100P, CTD-2521M24.4, KB-226F1.4, GPRC5D, ENAM, C15orf40, RP11-1348G14.1, LRRC69, RPL34P18,
NUTM1, AMHR2, TRIM58, CACNA1A, RP11-832N8.1, RIMS2, AC012513.4, AC092933.4, CCDC38, STAG3L2, YIPF4, RPL7P17, HSD17B13, EFCAB11, GTF2IP11, VSIG1, ICAM4, SLC26A8, RP11-294O2.1, MRNIP, RAD9A, GATD1, POLR2J3, TRIM73, AC005363.9,
DNAJC5G, MRPS17P1, ZNF556, TEX14BP, AC010150.1, SYAP1, DUSP23, SHC1P2, LTBR, TARM1, AC004985.12, RP11-106M7.4, ZNF7, POM121L14P, RP11-266I3.1, SPATA21, AC008565.1, RP11-83A24.1, IRGQ, CHCHD2P9, RP4-740C4.5, AC013474.4, IL23R, FTH1P10, RP11-177A2.5,
ZDHHC24, ARL2-SNX15, SS18L2P1, FAM231C, FAM231A, RP11-548K12.12, PMCHL2, RP11-312J18.3, CTB-147C22.3, RP5-947P14.2, OR1B1, MPLKIP, ZBTB8B, TAFAZZIN, CYP2AB1P, GTPBP3, VASH2, UPF2, EIF5B, CDHR4, RNFT2, WASHC1, PSME2P2, PNPT1, KRT8P13,
AP003068.18, FSCN3, U47924.6, AC007041.2, C18orf63, PLAAT3, TCF23, AIRIM, BPIFB2, RP11-289K10.1, CTD-2006C1.13, CWF19L2, MAGEB10, RP11-1099M24.7, ASB16, LRCH3, PLAAT5, GIMAP2, HRH4, GARRE1, SPACA7, RP11-327P2.7, CD6, MPHOSPH8, ERICH1,
SLC35E3, GNL3LP1, CASTOR1, DENND6B, RP11-618P17.4, WNT7B, RPS26P28, YWHAZP2, GPATCH1, CTD-2179L22.1, RP11-386I23.1, RPS12P5, POLB, WDR31, C19orf33, GBP1P1, CERS5, CYP3A43, AC009362.2, WDR62, RP11-115D7.3, AC098824.6, GAPDHP23, HSP90AB6P, AP1M1,
FBXO36, RBM20, ORC6, AL121578.7, AC019181.3, RP11-466F5.6, PVRIG2P, MORN3, ATP1B4, RPSAP47, ARSK, DYNC1I2, HIGD1C, SNRNP35, STPG1, COQ4, RP11-235E17.2, SLC4A8, ACER1, CYP1A2, FABP3, ONECUT3, MCF2L2, BSND, MRI1,
NRADDP, RP11-473O4.1, RSPH3, AICDA, JPT1, BRD4, CDC42P5, LRRC2, PLAAT4, LRMDA, TSACC, RP11-307A17.2, LARP1B, POLR1C, PPP1R13L, OSGEP, ZNF483, NMUR1, ZNF791, RPS17P2, ICOSLG, ZACN, RP11-152C15.1, EIF3CL, CD200,
DPH1, UCP1, LRRC52, ANGPTL8, RNASE10, TLCD2, RPL31P12, AC073065.3, POLR3K, CARHSP1, RP11-630I5.1, DPPA2, ENTREP3, AL353898.1, DNAJC7, SELENOS, LDHC, METAP2, MGC2752, KCNK6, YTHDC1, GNPTG, RP11-111H13.1, ZNF8, TRAPPC2,
RP11-270M14.1, ANKRD20A1, RAD51D, PYCR3, ZNF506, SLC24A4, MED15P9, RP11-34P13.15, USHBP1, SYTL1, KLK11, RP11-215P8.1, VN1R12P, IWS1, RASGRP3, NMT1, FABP7, EBPL, CCDC137, RPS18P6, CEACAM22P, ZNF567, PIDD1, CREG2, TSPO

Transcription factor: TERB1 (telomere repeat binding bouquet formation protein 1)
